Organism: Homo sapiens
Source: Harmonizome dataset GO Biological Process Annotations 2023
Set type: biological process
Association: gene-biological process associations from curated gene annotations
Measurement: association by literature curation

Genes (9):
PARP1 PARP10 PARP15 PARP2 PARP3 PARP9 TNKS TNKS2 ZC3HAV1

Gene list: protein poly-ADP-ribosylation
The transfer of multiple ADP-ribose residues from NAD to a protein amino acid, forming a poly(ADP-ribose) chain. (Gene Ontology, GO_0070212)
Link: http://amigo.geneontology.org/amigo/term/GO_0070212
